GO term: detection of folic acid
Species: Dictyostelium discoideum
Database: Gene Ontology annotations
Description: The series of events in which a folic acid stimulus is received by a cell and converted into a molecular signal.
Identifier: GO:0031318
Synonyms: detection of folate; folate detection; folate sensing; folic acid detection; folic acid sensing
Parent terms: is a detection of nutrient; is a response to folic acid
Aspect: biological process
Evidence codes: IMP mutant phenotype

Genes annotated directly (1):
- DDB_G0277237 (hypothetical protein): acts upstream of or within, IMP PMID:24128258
